anion transport
Homo sapiens, Harmonizome dataset GO Biological Process Annotations 2015

The directed movement of anions, atoms or small molecules with a net negative charge, into, out of or within a cell, or between cells, by means of some agent such as a transporter or pore. (Gene Ontology, GO_0006820)

Link: http://amigo.geneontology.org/amigo/term/GO:0006820
Set type: biological process

Genes (486):
ABCA1, ABCA12, ABCA13, ABCA4, ABCA7, ABCB11, ABCC11, ABCC2, ABCC3, ABCC5, ABCD1, ABCG1, ABCG8, ACACA, ACACB, ACE, ACSL1, ACSL3, ACSL4, ACSL6, ADA, ADAMTS8, ADCYAP1, ADORA3, AGXT,
AKR1C1, AKR1C4, ALB, ANKH, ANO1, ANO10, ANO2, ANO4, ANO5, ANO6, ANO7, ANO8, ANO9, ANXA1, APBA1, APOA1, APOA2, APOA5, APOC1, APOC2, APOC3, APOE, APOL1, AQP1, AQP6,
AQP8, AQP9, ARL6IP5, ASIC3, ATP10A, ATP10B, ATP10D, ATP11A, ATP11B, ATP11C, ATP8A1, ATP8A2, ATP8B1, ATP8B2, ATP8B3, ATP8B4, ATP9A, ATP9B, AVP, AZIN2, BAAT, BDKRB2, BDNF, BEST1, BEST2,
BEST3, BEST4, BSND, BTK, CA1, CA12, CA13, CA14, CA2, CA3, CA4, CA5A, CA5B, CA6, CA7, CA9, CACNA1A, CACNB4, CALHM1, CCT8L2, CD36, CDC50A, CETP, CFTR, CHRM5,
CLCA1, CLCA2, CLCA4, CLCC1, CLCN1, CLCN2, CLCN3, CLCN4, CLCN5, CLCN6, CLCN7, CLCNKA, CLCNKB, CLIC1, CLIC2, CLIC3, CLIC4, CLIC5, CLIC6, CLN3, CLN8, CLNS1A, CPLX1, CPT1A, CPT1B,
CPT2, CPTP, CROT, CTNS, DRD1, DRD2, DRD3, DRD4, EDN1, EDNRA, EMB, ENPP1, ENPP3, FABP1, FABP3, FABP6, FCER1A, FCER1G, FOLR1, FOLR2, FOLR3, FXYD1, FXYD3, GABRA1, GABRA2,
GABRA3, GABRA4, GABRA5, GABRA6, GABRB1, GABRB2, GABRB3, GABRD, GABRE, GABRG1, GABRG2, GABRG3, GABRP, GABRQ, GABRR1, GABRR2, GABRR3, GET3, GIPC1, GJA1, GLRA1, GLRA2, GLRA3, GLRA4, GLRB,
GLS, GLS2, GOT2, GRM2, HBB, HTT, IP6K2, KCNJ10, KCNN4, KISS1R, LCN1, LCN12, LDLR, LRRC8A, LYN, MFSD2A, MIP, MPC1, MPC1L, MPC2, MYO6, NFKBIE, NHERF1, NMB, NMUR1,
NMUR2, NPC2, NTRK2, OAZ3, OCA2, P2RX1, P2RX7, P2RY4, P2RY6, PARK7, PCTP, PCYOX1, PDPN, PDZK1, PEX3, PITPNA, PITPNB, PITPNC1, PITPNM1, PITPNM3, PLA2G10, PLA2G1B, PLA2G4A, PLA2G4F, PLA2G5,
PLIN2, PNPLA8, PPARA, PPARD, PPARG, PPFIA1, PPFIA2, PPFIA3, PPFIA4, PRAF2, PRELID1, PRELID2, PRELID3A, PRELID3B, PRKAA2, PRKAB2, PRKAG2, PRKN, PSEN1, PTGER3, RAB3A, RACGAP1, RHAG, RHBG, RHCE,
RHCG, RHD, RIMS1, SCARB1, SERINC1, SERINC2, SERINC3, SERINC5, SFXN5, SH3BP4, SLC10A1, SLC10A2, SLC10A3, SLC10A4, SLC10A5, SLC10A6, SLC11A1, SLC12A1, SLC12A2, SLC12A3, SLC12A4, SLC12A5, SLC12A6, SLC12A7, SLC12A9,
SLC13A1, SLC13A2, SLC13A3, SLC13A4, SLC13A5, SLC15A4, SLC16A1, SLC16A10, SLC16A11, SLC16A12, SLC16A13, SLC16A14, SLC16A2, SLC16A3, SLC16A4, SLC16A5, SLC16A6, SLC16A7, SLC16A8, SLC16A9, SLC17A1, SLC17A2, SLC17A3, SLC17A4, SLC17A5,
SLC17A6, SLC17A7, SLC17A8, SLC18A2, SLC18A3, SLC19A1, SLC19A2, SLC1A1, SLC1A2, SLC1A3, SLC1A4, SLC1A5, SLC1A6, SLC1A7, SLC20A1, SLC20A2, SLC22A1, SLC22A11, SLC22A12, SLC22A13, SLC22A16, SLC22A2, SLC22A3, SLC22A4, SLC22A5,
SLC22A6, SLC22A7, SLC22A8, SLC22A9, SLC23A1, SLC23A2, SLC25A1, SLC25A10, SLC25A11, SLC25A12, SLC25A13, SLC25A15, SLC25A17, SLC25A20, SLC25A22, SLC25A24, SLC25A26, SLC25A3, SLC25A32, SLC25A42, SLC25A6, SLC26A1, SLC26A10P, SLC26A11, SLC26A2,
SLC26A3, SLC26A4, SLC26A5, SLC26A6, SLC26A7, SLC26A8, SLC26A9, SLC27A1, SLC27A2, SLC27A4, SLC27A5, SLC27A6, SLC2A1, SLC2A2, SLC32A1, SLC33A1, SLC34A1, SLC34A2, SLC34A3, SLC35A1, SLC35A2, SLC35A3, SLC35B1, SLC35B2, SLC35B4,
SLC35D1, SLC36A1, SLC36A2, SLC36A3, SLC36A4, SLC38A1, SLC38A10, SLC38A11, SLC38A2, SLC38A3, SLC38A4, SLC38A5, SLC38A6, SLC38A7, SLC38A8, SLC38A9, SLC3A1, SLC3A2, SLC43A1, SLC43A2, SLC44A1, SLC44A2, SLC44A4, SLC46A1, SLC4A1,
SLC4A10, SLC4A11, SLC4A2, SLC4A3, SLC4A4, SLC4A5, SLC4A7, SLC4A8, SLC4A9, SLC51A, SLC51B, SLC52A1, SLC52A2, SLC52A3, SLC5A5, SLC5A6, SLC5A7, SLC61A1, SLC66A1, SLC6A1, SLC6A11, SLC6A12, SLC6A13, SLC6A14, SLC6A15,
SLC6A17, SLC6A18, SLC6A19, SLC6A20, SLC6A3, SLC6A4, SLC6A5, SLC6A6, SLC6A7, SLC6A8, SLC6A9, SLC75A1, SLC7A1, SLC7A10, SLC7A11, SLC7A13, SLC7A14, SLC7A2, SLC7A3, SLC7A4, SLC7A5, SLC7A6, SLC7A7, SLC7A8, SLC7A9,
SLCO1A2, SLCO1B1, SLCO1B3, SLCO1C1, SLCO2A1, SLCO2B1, SLCO3A1, SLCO4A1, SLCO4C1, SNAP23, SNAP25, SNCA, SPX, STARD10, STX1A, STXBP1, SYK, SYT1, TAF7, TG, TRIAP1, TRPC4, TSPO, TSPOAP1, TTYH1,
TTYH2, TTYH3, UNC13B, VAMP2, VDAC1, VDAC2, VDAC3, WNK4, XBP1, XK, YWHAZ
